Organism: Escherichia coli K-12
Source: Gene Ontology annotations
Aspect: biological process
Evidence codes: IBA biological aspect of ancestor; IDA direct assay; IMP mutant phenotype

Genes annotated directly (1):
- malQ (4-alpha-glucanotransferase): acts upstream of or within, IDA PMID:13844669; IMP PMID:21421758; IMP PMID:4943758; IDA PMID:791642 | involved in, IBA

GO term: maltose catabolic process
The chemical reactions and pathways resulting in the breakdown of the disaccharide maltose (4-O-alpha-D-glucopyranosyl-D-glucopyranose).
Identifier: GO:0000025
Synonyms: malt sugar catabolic process; malt sugar catabolism; maltose breakdown; maltose degradation
Parent terms: is a maltose metabolic process; is a disaccharide catabolic process
